Organism: Saccharomyces cerevisiae S288C
Source: Gene Ontology annotations
Aspect: biological process
Evidence codes: IMP mutant phenotype

Genes annotated directly (1):
- STM1 (Stm1p): involved in, IMP PMID:16580682

Further genes annotated to more specific terms (4):
AAT2 GCN1 GCN2 GCN20

GO term: regulation of translational initiation in response to stress
Any process that modulates the frequency, rate or extent of translation initiation, as a result of a stimulus indicating the organism is under stress.
Identifier: GO:0043558
Synonyms: regulation of translation initiation in response to stress
Parent terms: is a regulation of translational initiation; is a regulation of translation in response to stress
Child terms with annotated genes: negative regulation of translation in response to oxidative stress (1); regulation of translational initiation in response to starvation (3); regulation of cytoplasmic translational initiation in response to stress (2)
